abnormality of chromosome stability
Homo sapiens, Harmonizome dataset HPO Gene-Disease Associations

A type of chromosomal aberration characterized by an increased susceptibility to chromosomal breakage induced by treatment of cultured lymphocytes with agents such as chemical mutagens, irradiation, and alkylating agents. (Human Phenotype Ontology, HP_0003220)

Link: http://compbio.charite.de/hpoweb/showterm?id=HP:0003220
Set type: phenotype
Association: gene-phenotype associations by mapping disease genes to disease phenotypes
Measurement: association by data aggregation

Genes (25):
FANCB FMR1 FANCM PALB2 SLX4 BLM BRIP1 FANCC FANCE BRCA2 LIG4 RAD50 ERCC4 FANCI POLA1 FANCD2 RAD51C FANCA NBN FANCL FANCG ATM TCN2 RMRP FANCF
